Organism: Homo sapiens
Source: Harmonizome dataset TISSUES Curated Tissue Protein Expression Evidence Scores
Set type: tissue
Association: protein-tissue associations by integrating evidence from manual literature curation
Measurement: association by literature curation

Genes (26):
AKAP3, AKAP4, ATP1B1, CCIN, CD46, DNAI1, EXO1, H3C1, H3C10, H3C11, H3C12, H3C2, H3C3, H3C4, H3C6, H3C7, H3C8, IZUMO4, ODF1, OR7A10, OR7A5, PRM2, SPACA3, SPATA6, WARS1,
XPA

Gene list: spermatogonium
An undifferentiated germ cell of a male, originating in a seminiferous tubule and dividing into two primary spermatocytes. (BRENDA Tissue and Enzyme Source Ontology, BTO_0000958)
